TRMT13 (Homo sapiens): relations recorded in MSigDB transcription factor motif sets

TRMT13 has its expression controlled by E2F1; E2F4; MEIS1; MYB; PPARA; RB1; RREB1; TFDP1; TFDP2.